# PD011764

Organism: Homo sapiens
Source: Probes & Drugs

Targets (9):
- ADORA2A (adenosine A2a receptor): biochemical pActivity 6.5
- CSNK1A1 (casein kinase 1 alpha 1): biochemical pActivity 5.4
- CSNK1D (casein kinase 1 delta): biochemical pActivity 6.48
- CSNK1G1 (casein kinase 1 gamma 1): biochemical pActivity 4.47
- DYRK1A (dual specificity tyrosine phosphorylation regulated kinase 1A): biochemical pActivity 5.44
- FGR (FGR proto-oncogene, Src family tyrosine kinase): biochemical pActivity 4.62
- HIPK2 (homeodomain interacting protein kinase 2): biochemical pActivity 5.48
- MAOA (monoamine oxidase A): cellular pActivity 5.97
- PIM1 (Pim-1 proto-oncogene, serine/threonine kinase): biochemical pActivity 4.61
